# ABalpppaap

Organism: Caenorhabditis elegans
Source: WormBase anatomy annotations

embryonic cell

Genes expressed here (3):
- hcp-3 (Histone H3-like centromeric protein hcp-3): uncertain, WBPaper00005281
- egl-18 (Putative transcription factor egl-18): WBPaper00004833
- elt-6 (Transcription factor elt-6): WBPaper00004833

Genes expressed here: WBPaper00040986 (5):
ceh-32, ceh-41, myrf-2, nhr-23, zip-8

Identifier: WBbt:0006052
Parent terms: is a embryonic cell
